Relations of Homo sapiens RPAP1 in curated interaction databases, through Pathway Commons

RPAP1 interacts with ANAPC1 (BioGRID) [PMID 17643375]; ANLN (BioGRID) [PMID 31586073]; ARHGAP23 (BioGRID) [PMID 17643375]; AXL (BioGRID) [PMID 31980649]; BAG2 (BioGRID) [PMID 33961781]; BAG6 (BioGRID) [PMID 17643375]; BMI1 (BioGRID) [PMID 34316702]; BTF3 (BioGRID) [PMID 33644029]; C1orf94 (IntAct/BioGRID) [PMID 28514442, 33961781]; C9orf72 (IntAct) [PMID 29950492]; CAMK2A (BioGRID) [PMID 31980649]; CAND1 (BioGRID) [PMID 21145461]; CCDC8 (BioGRID) [PMID 24711643]; CCNF (BioGRID) [PMID 36114006]; CCT6A (BioGRID) [PMID 17643375]; CDK7 (BioGRID) [PMID 36042349]; CENPC (BioGRID) [PMID 17643375]; CIAO1 (IntAct) [PMID 17353931]; CLEC16A (BioGRID) [PMID 36538041]; CRYBB3 (BioGRID) [PMID 33961781]; CSNK2A1 (BioGRID) [PMID 35271311]; CSNK2A2 (BioGRID) [PMID 35271311]; CSNK2B (BioGRID) [PMID 17643375]; CUL3 (BioGRID) [PMID 35563538]; DDRGK1 (BioGRID) [PMID 32807901].
RPAP1 interacts with DDX3Y (BioGRID) [PMID 17643375]; DHX9 (BioGRID) [PMID 35271311]; DNAJC5 (BioGRID) [PMID 33957083]; DNAJC7 (BioGRID) [PMID 33957083]; DOCK5 (BioGRID) [PMID 33961781]; DOT1L (BioGRID) [PMID 35850772]; DUSP2 (BioGRID) [PMID 28675297]; DUSP6 (BioGRID) [PMID 31980649]; EEF1AKMT3 (BioGRID) [PMID 33961781]; EFTUD2 (BioGRID) [PMID 17643375]; EGLN3 (BioGRID) [PMID 26972000]; ELAVL1 (BioGRID) [PMID 17643375]; ERBIN (BioGRID) [PMID 17643375]; ESR1 (BioGRID) [PMID 31527615]; FBXW5 (BioGRID) [PMID 33961781]; FOXA1 (BioGRID) [PMID 30572598]; GNB2 (BioGRID) [PMID 37689310]; GOLGA1 (BioGRID) [PMID 34079125]; GPN1 (BioGRID) [PMID 17643375, 32985767, 33961781]; GPN2 (IntAct/BioGRID) [PMID 26186194, 28514442, 29661922, 33961781]; GPR182 (BioGRID) [PMID 33961781]; GRB7 (BioGRID) [PMID 31980649]; HAX1 (BioGRID) [PMID 32877691]; HLTF (BioGRID) [PMID 17643375]; HNRNPA1 (BioGRID) [PMID 17643375].
RPAP1 interacts with HSPA8 (IntAct/BioGRID) [PMID 17643375, 29568061]; HSPD1 (BioGRID) [PMID 17643375]; IGBP1 (BioGRID) [PMID 22939629]; IGF2BP1 (BioGRID) [PMID 17643375]; ILF3 (BioGRID) [PMID 17643375]; ILK (IntAct) [PMID 17353931]; INF2 (BioGRID) [PMID 33961781]; IPO9 (BioGRID) [PMID 17643375]; KIF11 (BioGRID) [PMID 17643375]; KIF14 (BioGRID) [PMID 31586073]; KIF23 (BioGRID) [PMID 31586073]; LAGE3 (BioGRID) [PMID 22939629]; LARP7 (BioGRID) [PMID 29845934]; LIMK1 (IntAct/BioGRID) [PMID 32707033]; LMBR1L (BioGRID) [PMID 31073040]; LOXL4 (BioGRID) [PMID 33961781]; LRRC61 (BioGRID) [PMID 33957083]; MAGEA6 (IntAct) [PMID 17353931]; MAGED2 (BioGRID) [PMID 17643375]; MAP4K1 (IntAct/BioGRID) [PMID 32707033]; MCM10 (BioGRID) [PMID 17643375]; MEN1 (BioGRID) [PMID 35850772]; MEPCE (BioGRID) [PMID 17643375, 29845934]; MYZAP (BioGRID) [PMID 24981860, 26186194, 28514442, 33961781]; NSUN5P1 (BioGRID) [PMID 33961781].
RPAP1 interacts with NTRK1 (BioGRID) [PMID 25921289]; NUMA1 (BioGRID) [PMID 17643375]; PAICS (BioGRID) [PMID 22939629]; PDK4 (IntAct/BioGRID) [PMID 32707033]; PHF8 (BioGRID) [PMID 17643375]; PLEKHA4 (BioGRID) [PMID 31091453]; POLK (IntAct/BioGRID) [PMID 26496610]; POLR1C (IntAct/BioGRID) [PMID 28514442, 33961781]; POLR1D (BioGRID) [PMID 35271311]; POLR2B (BioGRID/HPRD) [PMID 15282305, 17643375, 32985767, 35271311]; POLR2C (BioGRID/HPRD) [PMID 15282305, 17643375, 32985767, 34079125, 35271311]; POLR2G (BioGRID) [PMID 32985767]; POLR2J (BioGRID) [PMID 15282305, 17643375, 33961781, 35271311]; POLR2J2 (BioGRID) [PMID 33961781]; POLR2J3 (BioGRID) [PMID 33961781]; POLR2K (BioGRID) [PMID 35271311]; POLR2L (IntAct/BioGRID) [PMID 25416956, 32985767, 33961781]; POLR2M (IntAct/BioGRID) [PMID 24981860, 26186194, 28514442, 33961781]; POLR3A (BioGRID) [PMID 17643375]; POLR3B (BioGRID) [PMID 17643375]; POT1 (IntAct/BioGRID) [PMID 21044950]; PPIL3 (BioGRID) [PMID 22939629]; PPP4C (IntAct) [PMID 17353931]; PTPN6 (BioGRID) [PMID 31980649]; RECQL4 (BioGRID) [PMID 29229926].
RPAP1 interacts with RNF113A (BioGRID) [PMID 35819319]; RNF123 (BioGRID) [PMID 29676528]; SF3B3 (BioGRID) [PMID 33961781]; SLFN11 (BioGRID) [PMID 17643375]; SNRNP70 (BioGRID) [PMID 29802200]; SNU13 (BioGRID) [PMID 26344197]; SOCS1 (BioGRID) [PMID 31980649]; SOHLH1 (BioGRID) [PMID 33961781]; SRP72 (BioGRID) [PMID 17643375]; STK38L (IntAct) [PMID 30108113]; SULT1C4 (BioGRID) [PMID 33961781]; SYTL2 (BioGRID) [PMID 17643375]; TERF2IP (IntAct/BioGRID) [PMID 21044950]; TIPARP (BioGRID) [PMID 35439318]; TOP3B (BioGRID) [PMID 35748872]; TRIM28 (BioGRID) [PMID 29955894]; TRIM67 (BioGRID) [PMID 36215168]; UBE2O (BioGRID) [PMID 36273042]; UFL1 (BioGRID) [PMID 32807901]; UPP1 (BioGRID) [PMID 33961781]; WWP2 (BioGRID) [PMID 31048545]; XPO1 (BioGRID) [PMID 26673895]; ZFR (BioGRID) [PMID 17643375]; ZRANB1 (BioGRID) [PMID 35944360].
RPAP1 is in a complex with CTDP1 (CORUM) [PMID 15282305]; GTF2B (CORUM) [PMID 15282305]; GTF2F1 (CORUM) [PMID 15282305]; GTF2F2 (CORUM) [PMID 15282305]; POLR2A (CORUM) [PMID 15282305]; POLR2B (CORUM) [PMID 15282305]; POLR2C (CORUM) [PMID 15282305]; POLR2D (CORUM) [PMID 15282305]; POLR2E (CORUM) [PMID 15282305]; POLR2F (CORUM) [PMID 15282305]; POLR2G (CORUM) [PMID 15282305]; POLR2H (CORUM) [PMID 15282305]; POLR2I (CORUM) [PMID 15282305]; POLR2J (CORUM) [PMID 15282305]; POLR2K (CORUM) [PMID 15282305]; POLR2L (CORUM) [PMID 15282305].